Organism: Xenopus tropicalis
Source: Alliance of Genome Resources disease annotations
Evidence codes: IEA electronic annotation

Associated genes (2):
- fam20a.2 (family with sequence similarity 20 member A gene 2): implicated via orthology, IEA based on FAM20A (Hsa)
- fam20a (family with sequence similarity 20 member A): implicated via orthology, IEA based on FAM20A (Hsa)

Disease: amelogenesis imperfecta type 1G
An amelogenesis imperfecta that has material basis in homozygous or compound heterozygous mutation in the FAM20A gene on chromosome 17q24.
Identifier: DOID:0110066
Synonyms: absent enamel, nephrocalcinosis and apparently normal calcium metabolism; AI1G; AIGFS; amelogenesis imperfecta and gingival fibromatosis syndrome; amelogenesis imperfecta, hypoplastic, with nephrocalcinosis; amelogenesis imperfecta-nephrocalcinosis
Parent terms: is a autosomal recessive disease; is a nephrocalcinosis; is a amelogenesis imperfecta
